InterPro Predicted Protein Domain Annotations
Organism: Homo sapiens
Source: Harmonizome
Protein domains predicted for gene products based on sequence similarity to known domain signatures

SEM1 (DSS1/SEM1)
EDC3, LSM14A, LSM14B (Lsm14 N-terminal)
ACR (Peptidase S1A, acrosin)
APOD (Apolipoprotein D)
SMARCC2 (SWI/SNFcomplex subunit SMARCC2)
HAAO (3-hydroxyanthranilic acid dioxygenase)
CFAP92 (Domain of unknown function DUF4550)
WDHD1 (Protein of unknown function DUF3639)
AMOT, AMOTL1, AMOTL2 (Angiomotin)
STRA13 (Centromere protein X)
MISO1, RNF17, SND1, STK31 (Staphylococcal nuclease (SNase-like), OB-fold)
GSTZ1 (Maleylacetoacetate isomerase)
FANCI (FANCI solenoid 1 domain)
GPALPP1 (Protein of unknown function DUF3752)
DNASE2, DNASE2B (Deoxyribonuclease II)
FAH (Fumarylacetoacetase)
AGA, ASRGL1, TASP1 (Peptidase T2, asparaginase 2)
JDP2 (Jun dimerization protein 2)
C16orf95 (Protein of unknown function DUF4568)
RPN2 (Dolichyl-diphosphooligosaccharide--protein glycosyltransferase subunit Swp1)
SHROOM1, SHROOM2, SHROOM3, SHROOM4 (Apx/Shrm Domain 2)
FIRRM (Protein of unknown function DUF4487)
CXCL11 (CXC chemokine 11)
ANKRD18A, ANKRD26, CCDC144A (Protein of unknown function DUF3496)
OMA1, ZMPSTE24 (Peptidase M48)
UBN1, UBN2 (Ubinuclein/Yemanuclein)
ZFYVE16, ZFYVE9 (Domain of unknown function DUF3480)
C12orf75 (Overexpressed in colon carcinoma 1)
S100A1 (Protein S100-A1)
GPRIN2, GPRIN3 (G protein-regulated inducer of neurite outgrowth)
